Disease: neurodevelopmental disorder with microcephaly, epilepsy, and brain atrophy
Species: Rattus norvegicus
Database: Rat Genome Database disease ontology annotations
Description: An autosomal recessive intellectual developmental disorder characterized by global developmental delay, severe intellectual disability with poor or absent speech and autistic stereotypic behaviors, microcephaly, early-onset generalized seizures, and hypotonia that has material basis in homozygous mutation in the TRAPPC6B gene on chromosome 14q21.
Identifier: DOID:0060934
Synonyms: NEDMEBA; TRAPPC6B-RELATED CONDITION; TRAPPC6B-RELATED NEURODEVELOPMENTAL DISORDER
Parent terms: is a autosomal recessive intellectual developmental disorder
Evidence codes: ISO sequence orthology

Genes annotated directly (2):
- Chd1 (chromodomain helicase DNA binding protein 1): ISO from ClinVar PMID:25741868
- Trappc6b (trafficking protein particle complex subunit 6B): ISO from OMIM; ISO from ClinVar PMID:25741868
